GO term: negative regulation of endothelial cell chemotaxis
Species: Macaca mulatta
Database: Gene Ontology annotations
Description: Any process that stops, prevents or reduces the frequency, rate or extent of endothelial cell chemotaxis.
Identifier: GO:2001027
Parent terms: is a negative regulation of endothelial cell migration; is a negative regulation of chemotaxis; is a regulation of endothelial cell chemotaxis
Regulates: negatively regulates endothelial cell chemotaxis
Child terms with annotated genes: negative regulation of endothelial cell chemotaxis to fibroblast growth factor (1)
Aspect: biological process
Evidence codes: IEA electronic annotation

Genes annotated directly (2):
- HRG (histidine rich glycoprotein): involved in, IEA
- NOTCH1 (notch receptor 1): involved in, IEA

Further genes annotated to more specific terms (1):
- CXCL13 (C-X-C motif chemokine ligand 13)
